# Pyruvate dehydrogenase phosphatase deficiency ORPHA:79246

Organism: Homo sapiens
Source: Enrichr library Orphanet Augmented 2021
Set type: genes associated with a disease
Resource: http://www.orphadata.org/

Genes (101):
- OXR1 (oxidation resistance 1)
- RNF6 (ring finger protein 6)
- DPP8 (dipeptidyl peptidase 8)
- SECISBP2L (SECIS binding protein 2 like)
- ZBTB38 (zinc finger and BTB domain containing 38)
- RLIM (ring finger protein, LIM domain interacting)
- PPP1CB (protein phosphatase 1 catalytic subunit beta)
- WDR47 (WD repeat domain 47)
- SCAMP1 (secretory carrier membrane protein 1)
- FAM3C (FAM3 metabolism regulating signaling molecule C)
- PNPLA8 (patatin like domain 8, phospholipase A2)
- YTHDF3 (YTH N6-methyladenosine RNA binding protein F3)
- ATP6V1C1 (ATPase H+ transporting V1 subunit C1)
- ARHGAP12 (Rho GTPase activating protein 12)
- NAA30 (N-alpha-acetyltransferase 30, NatC catalytic subunit)
- CCSER2 (coiled-coil serine rich protein 2)
- RC3H2 (ring finger and CCCH-type domains 2)
- ERBIN (erbb2 interacting protein)
- BTBD10 (BTB domain containing 10)
- FBXO3 (F-box protein 3)
- TRIM23 (tripartite motif containing 23)
- ZFAND5 (zinc finger AN1-type containing 5)
- OSBPL8 (oxysterol binding protein like 8)
- UBR1 (ubiquitin protein ligase E3 component n-recognin 1)
- CSNK1G3 (casein kinase 1 gamma 3)
- MIGA1 (mitoguardin 1)
- PGM2L1 (phosphoglucomutase 2 like 1)
- TMF1 (TATA element modulatory factor 1)
- AKAP11 (A-kinase anchoring protein 11)
- UBE2W (ubiquitin conjugating enzyme E2 W)
- SAMD8 (sterile alpha motif domain containing 8)
- NCEH1 (neutral cholesterol ester hydrolase 1)
- SNX13 (sorting nexin 13)
- MTMR9 (myotubularin related protein 9)
- RAB11FIP2 (RAB11 family interacting protein 2)
- ZNF484 (zinc finger protein 484)
- DNAJB14 (DnaJ heat shock protein family (Hsp40) member B14)
- ANKRD13C (ankyrin repeat domain 13C)
- NR1D2 (nuclear receptor subfamily 1 group D member 2)
- SACS (sacsin molecular chaperone)
- HDAC9 (histone deacetylase 9)
- CRYBG3 (crystallin beta-gamma domain containing 3)
- CACUL1 (CDK2 associated cullin domain 1)
- PPP3CA (protein phosphatase 3 catalytic subunit alpha)
- VCPIP1 (valosin containing protein interacting protein 1)
- EXOC1 (exocyst complex component 1)
- ARK2N (arkadia (RNF111) N-terminal like PKA signaling regulator 2N)
- CDC50A (cell division cycle 50 P4-ATPase accessory subunit A)
- INPP4B (inositol polyphosphate-4-phosphatase type II B)
- PRNP (prion protein (Kanno blood group))
- ENC1 (ectodermal-neural cortex 1)
- TMED7 (transmembrane p24 trafficking protein 7)
- SLC4A7 (solute carrier family 4 member 7)
- BLTP1 (bridge-like lipid transfer protein family member 1)
- RB1CC1 (RB1 inducible coiled-coil 1)
- GNPDA2 (glucosamine-6-phosphate deaminase 2)
- RNF111 (ring finger protein 111)
- ZYG11B (zyg-11 family member B, cell cycle regulator)
- SERINC1 (serine incorporator 1)
- FAR1 (fatty acyl-CoA reductase 1)
- ANKIB1 (ankyrin repeat and IBR domain containing 1)
- FBXO28 (F-box protein 28)
- CDK17 (cyclin dependent kinase 17)
- CAMK2D (calcium/calmodulin dependent protein kinase II delta)
- RNF11 (ring finger protein 11)
- CLOCK (clock circadian regulator)
- PAM (peptidylglycine alpha-amidating monooxygenase)
- CAB39 (calcium binding protein 39)
- CLDND1 (claudin domain containing 1)
- EFR3A (EFR3 homolog A)
- CLIP4 (CAP-Gly domain containing linker protein family member 4)
- SOCS5 (suppressor of cytokine signaling 5)
- FEM1C (fem-1 homolog C)
- SMURF2 (SMAD specific E3 ubiquitin protein ligase 2)
- PTAR1 (protein prenyltransferase alpha subunit repeat containing 1)
- BBX (BBX high mobility group box domain containing)
- CDC42EP3 (CDC42 effector protein 3)
- PDP1 (pyruvate dehydrogenase phosphatase catalytic subunit 1)
- FBXO34 (F-box protein 34)
- MYO5A (myosin VA)
- PAFAH1B1 (platelet activating factor acetylhydrolase 1b regulatory subunit 1)
- UHMK1 (U2AF homology motif kinase 1)
- HIVEP2 (HIVEP zinc finger 2)
- SLC9A6 (solute carrier family 9 member A6)
- RAB22A (RAB22A, member RAS oncogene family)
- IFIT5 (interferon induced protein with tetratricopeptide repeats 5)
- ZNF148 (zinc finger protein 148)
- RANBP6 (RAN binding protein 6)
- PIK3CA (phosphatidylinositol-4,5-bisphosphate 3-kinase catalytic subunit alpha)
- FAM199X (family with sequence similarity 199, X-linked)
- AFF4 (ALF transcription elongation factor 4)
- FBXO32 (F-box protein 32)
- UBA6 (ubiquitin like modifier activating enzyme 6)
- ZBTB41 (zinc finger and BTB domain containing 41)
- KPNA4 (karyopherin subunit alpha 4)
- CHM (CHM Rab escort protein)
- PRKAR1A (protein kinase cAMP-dependent type I regulatory subunit alpha)
- PJA2 (praja ring finger ubiquitin ligase 2)
- GLS (glutaminase)
- MTMR6 (myotubularin related protein 6)
- PPP2R3A (protein phosphatase 2 regulatory subunit B''alpha)
